# SOX13 (SRY-box transcription factor 13) (part 3 of 4)

Organism: Homo sapiens
Source: GTRD 20.06
Method: at least one ChIP-seq meta-cluster of the factor in the promoter, -1000 to +100 bp from the transcription start site

Bound genes, continued:
ENSG00000270008, GPR39, AURKB, EIF3EP3, TIPE1, MIEN1, POC1A, C6orf52, PPFIA3, CASP4, PRR7, AMER1, SUGT1P1, HACD2, USP22, PPP1CB, TRMT61B, AP000842.1, MEMO1, DDX47, STEAP2, HECTD4, EEF1B2, HSPB9, GDA,
LINC01623, UBOX5, AC092944.1, RAB17-DT, WDR36, LOC105370947, ABCA9, DPH5, GPHRA, EPB41L4B, GAMT, LINC03235, PDCD6IP, LOC100505985, NID1, BRICD5, HECTD3, HERPUD2, ENSG00000279609, LINC01124, ALPK2, TAF1D, COPS9, ALDH7A1, TM7SF3,
SF3B6, TRAPPC14, CNOT7, KLHL41, GDI2, PTPN9, CALHM5, ZNF20, CACNA2D4, ENSG00000281501, INCA1, ELK3, VARS2, MAGI2-AS3, LINC02159, SHLD1, LMAN1L, C1orf56, IL13RA1, AIRIM, ENSG00000255968, PPM1N, AC004233.1, MBTPS2, UPF3B,
ENSG00000168746, GPATCH3, DGKA, ENSG00000273047, PHYKPL, TMEM208, IL32, SRGAP2, ENSG00000272459, RABL6, MIR1289-1, ARK2N, DRG2, ABHD5, RRAGC, UBAP2L, BTG2-DT, CCND1, ENSG00000279109, VTN, LOC105372988, CCNYL1, PHF10, FBXO9, AC106791.2,
CEBPA, TTR, ENSG00000267228, MRPL12, B4GALT3, RPL13P5, PLEKHJ1, FMNL2, NUDT19, SP5, PYGO2, ENSG00000229766, MAP2K6, SAV1, FBXO33, ENSG00000271086, LOC100131496, ERCC6L2, LOC124904072, NFYC, KIAA0319, RSPO2, RPL31, ZNF354B, PSMD11,
SRRD, ENSG00000243328, NDUFS7, SMTN, LINC01558, HEATR5A, LINC01619, CDK6-AS1, ACSM3, EIPR1, MIDN, LYRM7, TMEM106C, ENSG00000197912, ABCA10, SMC3, RNU5F-1, H2AC8, CDKN2C, SECISBP2, FERMT1, SIX5, GABARAP, LRRC41, HVCN1,
GPR137, YWHAQ, REPS1, DDA1, ESPL1, FOXO3, APP, RPS2P37, MAPKAPK5-AS1, MYBPC1, AGXT, IPMK, DAGLB, ENSG00000215154, ZNF419, IFT46, LINC01293, PDE9A, GSN, ENSG00000228624, ZNF24, UGDH-AS1, SREBF1, PIGH, ENSG00000264575,
LOC100132857, UBXN2A, FIRRM, MSMO1, TRABD2B, CHLSN, PLD3, ZNF706, RHEB, FAM193B, COX7A2, SYS1-DBNDD2, NRAS, FASTKD5, GABRE, TRAIP, ADGRG7, ENSG00000261595, ZNF207, CFAP54, NDUFS1, ALDH3A2, ACADS, AC011815.1, AC087749.2,
GRASLND, DOCK7, ENSG00000259164, EIF2B5, LPCAT4, ACYP2, CCNG1, GPR162, TP53, ZNF783, NACC1, RIOX2, NACA4P, ENSG00000270504, USP15, RCN1, IDH1-AS1, MRPS18B, RPL38, C1S, LOC284788, LEMD1, SNORD71, RBM18, GLUD1P3,
B4GALT1, MORC3, AP001363.2, ACTG1P25, WDR53, ZNF496, A1CF, AC009133.2, ADH4, HIBADH, AC010333.3, HSPH1, ENSG00000272679, AC007731.3, AL139124.1, ENSG00000223546, HAPLN1, AC005972.1, LITATS1, SAMD4A, PTCD1, CCDC90B, SMG6, COMMD6, SEPTIN7P2,
SCARA3, MRO, ZNF184, MRPS15, C22orf46P, ENSG00000252192, ARHGAP12, SLC39A3, LIN54, DENND5A, HNRNPAB, ATP5MF-PTCD1, TSHZ1, RANBP3-DT, RSRP1, DSC2, ENSG00000224157, FCHO2, PHYHIPL, TARS2, MRPL39, PROX1, C1QL4, AC016773.1, LOC100507250,
RAB30-DT, JSRP1, SULT1A1, KDM8, FKBP9, LIME1, NORAD, ADCY6, ZNF536, DCPH1, IPO9-AS1, RAB33B-AS1, CES2, AC027288.1, PAFAH1B2, ENSG00000241146, ENSG00000256159, ID1, PSMC1, RNU6-323P, FAM133B, MYRFL, MAST4, HTR5A, AC104534.1,
H4C2, AC023906.3, RNF128, MASTL, H3P3, SLC2A1, MEIS1, GSK3B-DT, ENSG00000281938, ECT2, VAX2, HSPE1, YTHDF2, HMGB2, BIVM, DHRS1, ABHD11, MBNL3, TMEM167B, KLF10, ZNF487, UCHL3, ENSG00000233975, LINC00112, RPS15A,
TTC5, DHRS4-AS1, HSPBAP1, CCNB1, CRYZL2P, SPIN1, MROCKI, SPIN3, SNORD33, HMOX2, CYB561D1, CAAP1, RNY3P16, AC010547.2, LUCAT1, CEBPB, STXBP4, LINC02210, KIFC1, MISP3, SCML2, TRIP10, SMARCA1, HMGN4, YIPF3,
RNF19B, MIR3195, SLC44A3, ENSG00000272822, TBC1D19, PDXDC2P-NPIPB14P, LRRC8E, RPL37A, ENSG00000235763, PXYLP1, TESC, GPX4, RNU2-17P, SORT1, AL358115.1, LOC127814295, APOH, SLMAP, LAMTOR2, ENSG00000132204, AC099343.2, PTGES3, TTLL12, C2CD4A, METTL3,
SKP1, THAP2, CNNM4, TRABD-AS1, GSR, SEPTIN8, ENSG00000228437, YAE1-DT, TRIM32, RNF113A, NUP107, TOM1L1, ECH1, NFIC, SLC67A1, CPAMD8, SMG1P1, TYSND1, SLC9A1, ENSG00000267518, COBLL1, ANKRD36, UTP3, SUPT5H, RTRAF,
IL40, PTPN21, WDR11-DT, ENSG00000225076, CAB39, MMAB, ENSG00000256969, CBX1, TRA2B, EDC4, HEBP2, ATP2A2, TCERG1, COPS5, CEP250, ZNF580, TNFAIP3, MMUT, CPS1, ENSG00000246898, ENSG00000280362, TTC7A, COL9A2, APBB1, ENSG00000249262,
CROCCP2, AC111149.2, ARID5B, AL139246.4, AL360268.2, C5, LOC124904631, SLC4A2, RNVU1-27, HYOU1, GRAMD1A, TK1, EIF4G2, ARL6IP1, AC008250.1, ENSG00000230641, ENSG00000188185, AC116025.2, C1GALT1, GPNMB, WDR33, ENSG00000238279, PXN, AC048341.2, NOC2L,
ADAMTS7, ENSG00000251151, CIDECP1, PDE5A, DCAF5, DLGAP1-AS6, IL9RP4, ALDH1L1-AS2, TAX1BP1, GTF2H1, GPR35, STAG3L3, ENSG00000255513, VWA8, ENSG00000215790, YOD1, ENSG00000267658, SEZ6, SH3BP2, KIAA1586, ENSG00000228293, LINC01091, ZNF627, VPS25, AC078850.2,
LINC02897, ENSG00000255045, CIDEC, CPSF2, PHACTR2, DHFR2, FMNL3, ENSG00000203546, ASCC2, PXDC1, KLB, AL354892.2, YBX2, ZER1, RBM3, AC005537.1, TGFBR3, AC245052.1, MTA2, ZMPSTE24, TEX14, ZC3H12A, MATCAP1, LARP1, BCL7C,
LINC00933, ENSG00000249378, TRAPPC9, LINC02652, AC104823.1, ARSB, SNRK, MAEA, ENSG00000248227, NKTR, CYP2E1, CCDC92B, NAA20, LINC00680, ANKRD10, SLC43A1, ENSG00000242198, CNP, NEK6, HJV, NPTN, PPARD, ENSG00000223635, ITGAE, ENSG00000260526,
ENSG00000279692, TMEM263, TTC7B-AS1, PNP, ALKBH3-AS1, EEIG1, FNIP2, PARD6B, GALNT14, COPZ1, LOC642474, MIR3190, SOCS1, PURA, CDHR2, TOR1A, SIPA1L3, ENSG00000269095, ENSG00000235924, LINC01270, CACNA1D, AC004069.1, ENSG00000273272, LOC105372295, NIPSNAP2,
CCAR2, ENSG00000264630, TLL2, FAM241A, NSUN3, REV3L, AC008522.1, HSPB1, MARCHF8, METTL5, ENSG00000262352, DMGDH, HRG, CDH23, SORBS3, CEP68, ENSG00000253852, DBNL, SELENOM, MAD1L1, RFX1, FIG4, FBXW9, OGFR-AS1, MED15,
MIR194-2HG, PEX11B, TBC1D22A, SH2D4A, PRKCZ-DT, SEC61A2, AL136141.1, XXYLT1, ODAM, SMAGP, MNMIP1, CBS, FKBP3, RNU7-27P, PPP1R14B, PDLIM1, SIDT2, PIWIL2, AL450267.1, MTMR2, CHCT1, CDKL4, MPHOSPH6, ADCY10, GRM2,
ITGB1-DT, MIR4780, ENSG00000270562, BTD, ENSG00000236643, PRKAB2, VPS53, DNAI1, MYCBPAP, ANAPC16, POLR1F, DIO1, KAZALD1-DT, AC090844.2, LINC02280, ERCC3, RAB31, STK10, APAF1, WASHC2FP, SLC37A3, COPS6, CLN6, SRR, ENSG00000236307,
PRKCE, ENSG00000253882, ENSG00000250770, PI4KAP2, GTF2A1, RPS27P28, FLNB, KEAP1, AC073957.1, ZMAT2, COMT, SLCO2B1, TSFM, EDA2R, GOLGA1, PCCA, GTF3C3, UAP1, CIAO3, MEX3C, USF3, ENSG00000243024, PPP2R3B, TAB1, NSMCE2,
ZNF277, MFF, SMS, AP1M2, AC083880.1, ZBED5, CENPS-CORT, ENSG00000234535, ZBTB10, ENSG00000225969, TGM4, EVC, HEXA, NDUFS6, NT5M, C6orf132, RNF19A, FNTA, GRINA, TPP2, RCOR3, BCL11B, BAZ2B, TMEM222, LINC02324,
TNPO1, LACTB2, YTHDF1, MYLK, AIFM2, RAB22A, RPL21P43, NDOR1, CISD2, MEX3A, INO80B, EXOSC9, ERMN, USO1, EMC8, MTHFSD, MAD2L2, NET1, SLC29A4, ENSG00000272657, INPP5A, BIRC2, TRAF3IP3, ENSG00000251526, ENSG00000225446,
SRP19, CADPS, MAPRE2, LRRC1, SMIM2-AS1, CNOT11, EMILIN2, PROC, IQGAP2, RPRD1A, ZFC3H1, MYLK3, DCLRE1B, ENSG00000228265, ENSG00000262495, ZNF425, ZFP1, CENPS, IDI1, PPP1R35, ARV1, PPP5D1P, SHROOM1, ZMYND8, SARM1,
PCOTH, IPO13, U91324.1, AC027277.2, NME1, MBNL1, PLK1, GRIA2, HS1BP3-IT1, EOGT, DDX18, AL137802.2, ATP7A, ENSG00000213014, SYNDIG1L, PMEL, UBALD1, UTP20, MRPL28, TPM1, FKBP7, LEMD3, GPX2, PRPH, RHCE,
ELP2, SRM, SART1, APOA5, AC008735.2, ENSG00000184012, ARIH1, AZIN1, CCSER2, RNFT2, TBC1D13, ENSG00000231196, CNPY4, MIR3143, COX16, ENSG00000279584, SKI, SDAD1P1, TAF1B, ENSG00000225640, ZBTB11, TMEM217, GPR156, ALB, ZNF554,
EIF2S3, ZC3HAV1L, EIF5B, RAB32, ZSCAN2, GATAD2A, S100PBP, RPS3A, RPL12P3, FANCD2, ATL2, ARFGAP2, COMMD2, RPS3, ENSG00000283299, PHYHIP, DEF6, SCAPER, SLC22A23, DDB2, AC009163.6, CYLD, KCNK13, SNRPA1, C1orf220,
RPL35AP17, ENSG00000256594, ZNF398, ANXA10, NDST2, ZNF16, PRPF3, BCKDK, COPS4, ENSG00000234233, ACSF2, NOC3L, SPRY1, AL807752.2, ENKUR, ATG5, IL7, RAP2B, MXD4, YWHAZ, MIR132, RNVU1-6, COX10-DT, ENSG00000255568, SLC39A14,
USP28, AC242426.2, TMCO4, UBE2F, ENSG00000258620, SNORA50C, RALA, FLRT3, TADA1, ENSG00000227028, INO80D, TRMT2A, HAUS4, FLNA, LOC124904613, ZNF133, DHX40, RPL11, OBSCN-AS1, PHF1, CRLS1, ABCF1, NCKAP5L, RBM27, SPOPL,
NYAP1, GHET1, CBLN2, LINC02331, RDH5, ZCWPW2, LDAH, A1BG, TGM2, HINT1, CCL20, NLGN2, RN7SL832P, TMEM129, AC027601.3, ZMYND12, CPSF4L, FOXP1, ENSG00000279859, ICE1, PDZD7, EMC3, DUSP16, AQP3, AC012366.1,
GREB1, MBD2, DNAAF1, ARMC5, STAG3L5P, CLTB, APOE, ENPP2, SNORA57, AL355472.3, RNU7-1, IKBIP, ASF1A, PDIK1L, ENSG00000225650, DCTPP1, AC093512.1, ANKRD13A, SLC49A3, Y_RNA, CEP41, OAS1, ENSG00000237004, RPL13A, PTBP3,
SNX30-DT, ENSG00000232334, HIST1H3B, AP1S3, SRA1, LOC100506405, RAB43, TNFSF4, EPHX1, ENSG00000258674, CCDC117, MSX1, STAMBP, BDH1, CYP4V2, AL139384.2, DUSP9, ENSG00000234192, ENSG00000238290, PTPN18, CTXN2, DIDO1, NCOA7-AS1, PI4KAP1, PHLDA1,
CDC73, ENSG00000229922, GFI1B, NUP42, MTMR12, ZNF202, APBA3, ANO3, DLGAP4-AS1, SDHAF3, PPIF, RSRC2, APOA1, CTSA, ECHDC1, ANP32B, ENSG00000158169, KIF1B, SEMA4C, ENSG00000275161, GPX1, SERAC1, TRAPPC11, APLP2, SNAP47,
TFEB, KIAA0930, IBTK, NSD3, AFP, RARB, C8B, ENSG00000238166, RPRD1B, SPCS1, NF2, AL358292.1, POLR1H, MAP3K2-DT, GPN1, SHCBP1, TAMALIN, ENSG00000279852, VAMP2, NUFIP2, ENSG00000229276, G3BP1, BMS1P4, MAFB, SOX1-OT,
SRGAP1, HERC2P2, YEATS2, MTG2, GOSR1, EIF4H, VPS35L, AC074212.1, ENSG00000259078, STX10, EMC1, TOMM22, SAE1, ZKSCAN4, TMEM200A, MYCL-AS1, WWP2, ACSM5, SLC1A5, ANKRD55-AS1, FAM20A, SDCCAG8, RPH3A, ZC3H15, AL807757.2,
ENSG00000276089, AC067930.1, BCAS3, TNRC6C, EMP2, RGN, AC087257.1, ZNF714, CEP63, HSD11B2, DNAAF19, LINC03033, DAPK2, LMNTD2, RN7SL310P, AP003119.1, KCTD3, F2RL1, ZDHHC8BP, TRAPPC12, AP003419.3, AC133550.3, RAPGEF2, UPP2-IT1, ST7-OT4,
CCDC170, TUBA3FP, ENSG00000224505, ENSG00000156273, AC092431.1, LAMA3, NPC1L1, CIMIP5, ENSG00000237854, SCNN1D, AP2B1, ARL14EP, HLF, CPEB3, TAF4, RAB3IL1, SCG5, AC010198.1, AVPI1, RABGGTA, KIAA1958, PROZ, ADAM28, TTF1, SF3B5,
RAD18, AGBL5, LINC00957, SCMH1, TMT1B, ENSG00000227038, LOC101926907, AP003306.1, TM2D1, CAVIN2, ERLEC1, TFPI, DHX8, ZNF787, SLC37A2, PLSCR5, EPHA10, GNB1L, PUSL1, SLC35D1, CCDC13-AS2, PDLIM5, IRF1, GDF9, TMEM220,
METAP2, SLIT3, SKIL, ENSG00000255439, TPST2, SCN4A, AC108752.1, ENSG00000269026, UQCRC2, H2AC6, LPAR6, TMC6, LGR5, SPOCD1, LOC100506235, GLS, CRIPTO, DHX36, PIK3R4, CLDN15, TCAIM, KLKB1, NR1D2, RN7SL153P, MGMT,
PRMT6, NLRC4, USP19, FANCE, MRFAP1L2, AL356488.2, RRAGA, ZC3HC1, ENSG00000277782, MUC12-AS1, ARID2, TJAP1, AC109597.2, AC005154.4, PRCP, AC064801.1, ZNF3, YIPF7, HAL, ENSG00000272172, ABHD3, SRSF5, LINC02542, ENSG00000223349, TNFRSF9,
RPS4Y1, PROSER3, RORC, ENSG00000228816, ENSG00000233492, ENSG00000223734, AC092143.2, KRTAP5-5, PPP2R5C, COPS8, ZNF236-DT, NDUFV2, SMIM19, LOC644169, ZNF286A, SURF1, PCMT1, SLC2A9, CCDC195, AL031665.2, KDSR, AC008592.2, AC010997.5, TMEM126A, RABL2A,
GNPAT, COSMOC, ENSG00000262772, GIPR, ENSG00000258256, SCN3A, FBXL14, AC004817.3, ETV1, ENSG00000281126, ATP1B1, ARHGEF12, CD2BP2, GPI, VWA3A, ENSG00000267001, ENSG00000271099, APOC2, AC022336.2, TF, LINC00189, CYP2R1, MLXIPL, TMEM50A, ICE2,
MINPP1, SIVA1, EIF2AK3-DT, LINC02210-CRHR1, ENSG00000271040, SHH, RPS6KA5, LTBP4, CTIF, SLC39A4, SERINC5, ARRB2, GLS2, LACTB2-AS1, ELL2, RBBP6, ZNF518A, TSN, LINC00467, GALNS, TUT1, POM121, BX323046.1, RANBP9, SECISBP2L,
MIR190A, AC108868.2, CASC9, OBSL1, Z82244.2, MFAP3, MYORG, HMGCS1, ANKRD24, BORCS5, AC008738.6, AC145207.7, AK9, MARCKS, RHBG, ENSG00000279048, NFE2, TTC13, EPN2-AS1, RN7SL684P, HIKESHI, BCRP8, ZNF66, SCN2A, UBE2Q2P13,
GNPNAT1, ENSG00000220412, FKBP1B, RAB17, ZNF76, TCFL5, ATF7IP, RPS13, KIFBP, ENSG00000196605, SLC50A1, PKN2, MYLIP, Z97205.2, GCC2-AS1, CCDC124, GSTCD, MAP4K3, KCNB1, TPM4, HSPA1B, DCP1B, EPHA2, COMMD1, TUBB3,
PRMT7, ZSWIM8, TACC3, HCG11, MTHFD1L, ENSG00000237601, VIRMA-DT, SETD6, DBIL5P, RMC1, SNURF, ENSG00000259641, SERPINC1, PVR, SULT1A2, ENSG00000270694, EPB41L2, OSBPL8, PANX1, ENSG00000271443, ENSG00000180385, PLAG1, GNB5, AC091979.2, ENSG00000270549,
TPPP3, EFNB2, RCC1, LINC02259, ENSG00000205794, ZNF397, ENSG00000267629, PARP4, ENSG00000251685, ZNF41, FAM220A, GLB1, RPS6KA3, ENSG00000232546, MIR100HG, DDX42, PHACTR4, PA2G4, NR1I3, OAT, PIGC, PIK3R1, RNA5SP221, GTF3C4, NR2F2,
HPX, RN7SL521P, KCNF1, JPX, RSU1, REL, TUBB, SCGN, ZBTB14, AC011586.1, DNAAF11, RBM28, PRKRIP1, PLEKHG6, USP11, CDR2, AGFG1, SERTAD3-AS1, LANCL1, C19orf25, AL392046.1, MIR5190, LOC102723305, NRL, CLIP2,
CLPTM1L, FBXO25, ADD1, RAD52, SOCS6, ENSG00000258957, CASP2, BRD1, G6PD, ARHGEF7, FLCN, TSACC, ELOA-AS1, PFKFB2, SSTR5-AS1, METTL25, PRAME-AS, GLDC, AZGP1, ENSG00000228616, PLEKHA7, TRIM40, CLCN7, ACSL6, SEPTIN11,
HMGB3P22, AL109945.1, AC111182.1, SYT8, ASB4, ENSG00000247317, TBCEL, AMBP, DCTN6, EPS8L3, HCG25, TXNRD2, ANAPC13, TSR3, ENSG00000251675, HIRA, FSD1L, MORF4L1, LSS, LINC01276, NKIRAS2, ATMIN, KLF5, DUS1L, AC121761.2,
AGMAT, LCN12, MAP3K12, TAX1BP1-AS1, DNASE1L3, CSTF1, ENSG00000279742, LNX2, TET1, GGT1, ENSG00000283219, NENF, TOB2, NCKAP1, MAT2B, PODXL2, TTLL11, SH3BGRL2, CHMP3, ZBTB24, SNORA13, HOXA13, VPS36, WDR31, ENSG00000279005,
AGRN, CHIAP1, JARID2, MYH10, EPS15-AS1, PSMB3, RBBP9, CYP2W1, SMYD1, MTUS1-DT, AC051619.8, LRRC37B, TNPO2, ARSH, CDK18, BCL2L11, CD7, DDX46, MEF2C-AS1, AP002478.2, SLC39A11, ZNF672, BARD1, MIR1245B, ACSF3,
PARL, ENSG00000215409, NR5A2, ENSG00000273066, TSKU, CDK5RAP1, SOCS3-DT, ZNF579, RREB1, GATA6-AS1, ENSG00000228144, L3MBTL1, AL162274.1, SERTAD3, EIF1AX, FKBP4, ZNF300, SEC22B, EMC9, SLC25A20, AC114271.1, SMC6, CCDC134, C14orf119, ENSG00000275395,
MARK4, RBM19, MFSD11, ENSG00000267986, LINC01776, ENSG00000278998, PHC2, ENSG00000212127, AP003119.3, SLC43A3, MSI2, NBPF1, ENSG00000232909, IP6K2, CENPQ, LOC101927588, HPS3, ROBO4, AL451074.5, ZNF791, ENSG00000188365, TACR1-AS1, HEATR6, NECAB2, ANG,
APC, GRSF1, C2CD2, YARS1, UBA7, TRIM50, NEMP1, PDE4C, SMIM30, HNRNPA0, AC140118.1, SMAD7, C3, CYP3A43, KCNK12, ZBED6, ENSG00000270344, GPCPD1, AC100791.1, AP1B1, TRPM6, TASOR2, GPBP1, APOC3, FAH,
SNORA48, LOC158434, LFNG, AC244453.2, SLC7A6OS, OAZ1, BCL9L, ENSG00000236527, FAU, FCMR, SH3KBP1, ACSS2, PSMA1, H2AX, CDPF1, SYBU, DPY19L3-DT, PGK1, COL16A1, GFI1, MYH7B, EXOSC3, ENSG00000273015, ENSG00000277413, KAZALD1,
PERP, ENSG00000283590, ATP6V0E2, NINL, CNOT12, ANKRD26, EIF3H, ENSG00000100101, MAP3K8, AL356309.1, MAHAC, LOC124900372, ASXL2, AC074050.2, ZNF821, UNC45A, AL050320.1, AL031275.1, RIPOR2, PON3, KALRN, CTSD, ING5, RBM45, ST3GAL6,
SCARNA16, CLN8, ELP3, TMEM94, ACOX3, LARS1, BTG1, ENSG00000279022, THRA, ENSG00000254456, SUOX, DAB2, BHLHE40, NFIX, HINFP, CSNK1G1, ZSCAN21, TEX2, OSBP2, EIF1, AP001062.2, FNBP1, ZKSCAN8, AL161772.1, LINC01126,
SVIL-AS1, RNASET2, OXTR, AL589990.1, AL732314.6, ZNF641, AC124067.4, SLC25A4, ENSG00000269921, ENSG00000249661, IGF2R, DCTN4, KDM3B, SSBP1, ARHGEF1, VPS35, LINC01348, FLJ33534, MAPKBP1, PTGDR2, F10, RPS27P30, TRMT1L, UBR4, EIF3F,
LAMB1, ENSG00000227573, FSIP1, CCDC125, MCRIP2, MRPS2, CRADD, COX10, ENSG00000264538, ENSG00000238132, LARS2, ITGAL, ENSG00000245281, ERI2, SENP3, ZNF776, AP001781.1, NUDT1, GALNT2, TREH, EIF3E, ENSG00000275198, PDIA5, AL158152.2, RGS3,
PHF7, TENT4B, POM121L2, AP000462.1, GCKR, TEX22, NCBP2, FRG1, GTF2A2, MIR548H2, AC007638.1, ENSG00000273432, ENSG00000119812, RASGRF2, ARHGDIB, LTO1, ENSG00000258285, CEBPA-DT, ENSG00000253535, BMP4, ARRDC3, FNDC3B, ZNF256, ACTR8, EIF1AD,
NDUFV2-AS1, FBXO21, MAPK8IP2, RARRES2, KDM5B, TSC22D2, CORO2A, ZMYM2, ENSG00000237265, CRIM1-DT, TMEM223, LINC00216, SP140L, DMTN, PART1, PARK7, LOC124904154, MICU3, LOC105372430, VESTAR, MLLT10, SKA1, DOLK, EP300, KIAA0319L,
ZNF609, TTC32, ENSG00000230084, DTX4, EMX1, WHSC1L2P, HACD1, NDRG4, FLOT1, RCC1L, SMU1, SHC4, UBAP2, SLC10A1, ZNF232, DEFB1, BCKDHB, SLC34A1, ANXA4, ELAVL3, PIGBOS1, ITGA7, ENSG00000214759, FAM135B, AL122125.1,
SORBS2, RNU5A-1, DNAJC14, RASD1, ZC3H10, PNRC1, RPL27A, MID1IP1, MYO1E, RNU6-313P, ENSG00000259060, MPDZ, ACSL4, MIR429, AC053503.5, ROMO1, LINC02363, COG2, MATN1-AS1, ATG10, ZFP36L2, EHHADH, PLOD3, AOPEP, IGHMBP2,
BMS1, AP001880.2, PAPOLG, KAZN, PALD1, ENSG00000226819, DLST, TNS1, WDR74, AC023137.1, CCDC162P, LONRF1, CUTA, THRB, MAPK11, SUCLG1, EHF, BCO1, SLC13A5, AL161757.2, SMC2, SATB2-AS1, SYT4, H2AJ, NHEJ1,
ZNF165, TMED10, TMEM30A-DT, SLC6A11, ENSG00000278842, ABCB7, ASB6, PLPBP, MAGIX, ENSG00000267383, AC027031.2, CERS4, AC243585.2, ZNF697, MST1L, SNRNP27, TGM5, BKGD, ENSG00000257839, ENSG00000237021, DSG1-AS1, TXLNGY, ENSG00000237525, AL731577.2, MIR3178,
ENSG00000197670, CLDN23, ENSG00000229498, AFMID, HPS5, ZNF292, GALNT10, ENSG00000278953, RTL10, PMPCA, AQR, MT1X, RBBP5, JOSD1, INO80B-WBP1, ENSG00000225506, ENSG00000279253, PTPN4, AFF4-DT, GOLGA2, PLEKHM1P1, FAM117A, ATXN1, ZNF57, ENSG00000225138,
LRRC37A5P, ENSG00000258665, OVCA2, NEMP2-DT, NEURL2, PDP1, MRPS31P5, ENSG00000227775, HABP4, ZNF572, CYBC1, BAX, H2BC12, Z99572.1, ENSG00000264589, FBXO3, GLYCTK, APLP1, BCS1L, ENSG00000280308, OXLD1, MAP2K5-DT, ANKS1A, ARID1B, ENSG00000270069,
COA1, TUBA1A, HSPA2-AS1, ARL8B, EZR, ENO3, AP001432.1, WNT11, FKRP, MRPS18C, SLC17A2, ALDH5A1, LOC124902280, MAPK6-DT, RN7SKP130, MBL2, ENSG00000186184, NBPF19, BAIAP2, MAP3K3, ANKRD11-AS2, ZBTB45, AC145285.3, SLC26A2, RPS10-NUDT3,
MCAT, ENSG00000273259, PAN2, PSMA6, IGF2BP2, TPRG1L, ACOX2, ABCF2, UBE2H, SLC25A26, FAM47E, GLRX3, ENSG00000271714, CCDC144NL, MTUS1, DOT1L, HPR, GRK4, OGT, LIN7A, ENSG00000279140, KRTAP5-AS1, EEF2, ZC3H11A, ZNF493,
TNRC18, DDHD2, EVA1B, KIF26B, RNF215, KLF16, ACAP3, FGD4, RBPMS, ZNF576, TRDMT1, KIF13A, GCNT3, ATP6V1H, LINC03064, ZNHIT3, CCDC174, MIR3926-2, ENSG00000225442, IL6ST, ZAR1L, EFNB1, STIMATE, WDTC1, USP42,
RBM48, IGLV1-51, ENSG00000280020, LINC03048, BEND6, SETDB1, ENSG00000227236, EXT1, SNIP1, ENSG00000234350, SUGT1, SH3D19, USHBP1, AC134349.1, PCDHB2, LOC101928053, HIPK1, DDX19A, POLR3C, CXXC5-AS1, RPLP1, SNORA14B, BSN-DT, WNT2B, CDYL,
RPS27A, PRELID2, ENSG00000256100, MAOB, HIBCH, ENSG00000267278, ENSG00000225613, CLPP, SYNE3-AS1, ENSG00000228432, ZNF232-AS1, TMLHE, IL1R1, MTMR4, ZNF644, ITGB1, IGF1R, EME2, C6orf89, LY6G6D, HRAS, ENSG00000267475, RAD54L, EME1, ENSG00000253669,
RANBP2, IKZF4, ENSG00000253552, ETV2, AC005586.2, CEP112, SLC35E1, UBE2D2, CCNP, RMDN1, ING2-DT, CD300LG, CUL4A, ACAT1, JAK2, ENSG00000278965, FST, PYGL, SLC71A1, ZNHIT1, HLA-DMA, RNF103, GLRX2, ENSG00000224093, PDCD6,
STAT4, GLI4, PLCG1, ACAD8, LRRC58, KPTN, PDLIM2, AC002064.2, RNU6-1299P, SLC6A14, RRP8, SMG1P5, VCAN, ENSG00000270136, FYN, ENSG00000261071, INPP5E, PLGRKT, LINC02525, SLC2A9-AS1, E2F6, ARHGEF2-AS1, SPARC, SNTB2, PARN,
YKT6, MIR574, MAN1A1, RNF8, DLX6, PIP5K1B, ITM2A, NBPF15, ATP13A3, GPR6, ENSG00000257830, USP47, AL359182.1, ANP32E, ENSG00000232104, GEN1, PSORS1C1, LHX3, UICLM, ABCB9, AL139120.1, AC016831.1, TOMM7, H6PD, RORA,
UBE2V1P4, ENSG00000226386, ZNF813, TMCC2, AC004233.2, TRAF2, ENSG00000235020, ENSG00000272277, FAM120B, RASAL2-AS1, MAFK, AC093503.1, GXYLT1, RNY4P10, IL1RAP, ENSG00000260057, ZBTB34, CTDSP2, RTKN, IQGAP3, MRPL34, POC5, PPP2R5B, KCTD6, KLHL27,
NOS2, EGLN2, TTPAL, HNMT, NEDD1, PLIN2, ENSG00000176912, ZNF7, SMURF2, RBM23, ARPC2, HMCES, DDX51, MRPL20, ZNF354A, CEDORA, ENSG00000255790, ENSG00000177337, XPOTP1, SEMA3G, UBR3, KHNYN, RRP15, RN7SL363P, ELMO1-AS1,
KCNH1, SPTLC2, LASP1, MIR4797, COMTD1, ZNF862, ENSG00000279840, PGBD1, PYROXD2, SMAP1, SLC19A2, PPIG, SLC38A2, PAQR6, GPER1, H2AC17, AL691482.3, DSTYK, MIR300, MAML2, NPPA-AS1, KRTAP5-7, MOGS, AC142472.1, PPP4R2,
ZBTB20-AS4, ENSG00000111850, C9, SMARCAL1, AC106874.1, ENSG00000262099, KATNA1, ATP2C1, ZNF839, ENSG00000232445, RIN1, LOC101928107, CDC37L1, NFAT5, MIR1302-3, TTC3, LINC00652, NLRP12, ATAD3B, RAB33B, STX7, AC233992.3, DCAF11, MPND, ENSG00000260702,
GPRC5C, LINC02028, PSMD8, NTAN1, NMT1, CFI, TLCD1, EFCAB14, MTFR1, SNORD58B, RNF11, SF3B4, CWC25, SIRPG-AS1, RXFP4, MAT1A, INKA1, ENSG00000235790, SLC2A4RG, PLSCR3, SLC68A1, TLCD3B, ENSG00000234688, PMFBP1, PRDX3,
BBOX1, RGL1, ENSG00000281311, ZFAND6, TMSB10, TMEM44, RNU5E-1, AC084082.1, DYRK1A, FRG1BP, EOLA1, ANKRD20A5P, ENSG00000258924, HCN3, CCZ1B, AC008121.2, GINS3, CTNND1, PKP3, CAMK1, USP12, DYNLT2B, AL160035.1, PDCD7, AC105429.1,
FPR1, ATP11A, CDCA5, SEC24D, HAPSTR1, ENSG00000229609, LOC105376944, AC119427.1, DPY19L1, RPS17, MAPK6, OGFR, CA2, ZNF319, NXF1, LY6G5C, ELOVL2-AS1, ENSG00000258941, ANKRD65, MIR9-3HG, MAGOH, HK1, EEIG2, ENSG00000254732, PSMA3-AS1,
HCG27, JAG1, EIF3G, TMEM68, ENSG00000283196, PIGU, YIPF6, SENP6, FEM1B, NUP160, GTF3C6, ENSG00000254678, ETNK1-DT, RAP2A, CDIPTOSP, C6orf62, TENT4A, ENSG00000249763, AHSG, MAT2A, STOML1, MLLT6, ENSG00000257800, BMPR1A, NRAV,
ASPM, ENSG00000256514, KDM4D, TXNDC11, DNAJB2, TANK, LMO4, ENSG00000279930, MDN1, ZNF608, SLC33A1, PHF23, CSTA, FRRS1, ENSG00000237361, GTF3C5, KBTBD4, GNB1, ZNF276, PPP4R3A, SH3YL1, FRK, TMEM62, SDC4, MBD6,
LSM8, ANLN, STK4, GLCE, RNA5SP397, LCORL, DUS2, TFCP2, SMN2, ENSG00000243243, OPA1, RESP18, CKAP4, SNAPIN, VRK2, MAP3K15, MCU, LINC00616, LINC01322, CACNG2, POLE2, NDUFV1, NCK1-DT, RBM39, INPP5B,
ENSG00000230046, DKKL1, GNE, CCDC150, HELLS, CARHSP1, NR2F2-AS1, CPSF3, TTC8, BHLHA15, MED23, AL354892.1, XRRA1, DOCK4, ACSL5, SEPTIN9, CLMN, TMEM37, ZNF628, C10orf88, UBE2E3, PEX11A, AL355870.1, HS1BP3, ENSG00000250999,
SWT1, LINC01465, RN7SL648P, EEPD1, PIGW, RNU6-714P, LINC02889, PSTPIP1, MFSD1, PLEKHG2, RNF213, AC015967.1, UHRF2, ANKDD1B, HRH3, NOSIP, SYP, ADAP1, ATP13A4, HTN1, NCBP2-AS1, ENSG00000271430, S100A2, MIR762HG, AC010976.1
